Organism: Mus musculus
Source: MSigDB 2026.2.Mm, Mammalian Phenotype Ontology

Members (1485):
Axin1, Ica1l, Sharpin, Polm, Ghsr, Mnx1, Sall1, Fhip1b, Glg1, Bbs2, Ccng1, Hacd1, Prap1, Recql4, Ehbp1l1, Cx3cr1, Slc24a3, Traf3ip2, Fzd2, Drg1, Trim28, Myo1a, Braf, Tff2, Klrb1,
Jag1, Ror2, Kat6a, Plod3, Tle4, Tox, Tmem107, Gpx1, Bcl3, Camkv, Yap1, Nfix, Ereg, Asph, Adamts18, Ier3, Car9, Slit2, Chrm5, Schip1, Itpkb, Adamdec1, Lrrc56, Cdkn1a, Afdn,
Midn, Gbx2, Hrh2, Clcn2, Fuz, Rph3al, Mst1, Tigar, Prrx1, Cers1, Sirt1, Lepr, Krt6b, Myl9, Kifbp, Fem1a, Pramel12, Crlf2, Clec7a, Rnf20, Ercc5, Nsmf, Rpgrip1l, Ar, Nxn,
Ryk, Apc, Disp1, Cldn17, Angpt2, Trpm7, Tvp23b, Eda, Atg16l1, Olfm4, Elp1, Bcl2l14, Tmem258, Atp2a2, Runx3, Smarcad1, Spink7, Cdon, Trp63, Gli3, Satb2, Otx2, Il6st, Pals2, Ppox,
Slc12a5, Pdgfra, Dlx2, Lefty2, Slc5a7, Bmp1, Lgr4, Lhfpl2, Hdac2, Qsox1, Wnt10a, Gpc3, Cadps2, Tsix, Relb, Fcgr2b, Ephb2, Brca1, Hectd3, Fpr2, Cyld, Lgr5, Rit1, Rims4, Ckmt1,
Tmem67, Ntn1, Tlr5, Kdf1, Tmem248, Six2, Lamb3, Dio1, Cldn18, Tnfaip8l2, Ncapd2, Ccne1, Ppt2, Fermt3, Hoxa2, Pds5a, Tent5c, Ern2, Lrp2, Megf8, Ngfr, Xcl1, Stat1, Guca2a, Hsd17b4,
Treh, Vamp8, Dcc, Elf3, Tgfbr3, Zfp61, Mmp9, Npr2, Tulp3, Cyp19a1, Agr2, Adcy9, Hoxa11os, C4b, Il10rb, St14, Slc26a6, Scnn1g, Gpr15, Jchain, Large1, Kif16b, Hpse2, Nr5a2, Focad,
Vwf, Retnlb, Hoxa3, Sugct, Lipa, Marveld2, Rorc, Casp2, Slmap, Rbks, Bbs4, Cdh23, Efemp1, Prkg1, Enam, Ulk4, Man2b1, Ccpg1, Tapt1, Pou2f3, Man2c1, Dspp, Hoxa5, Id3, Anxa1,
Nkx3-1, Scgn, Rfng, Abcg2, Alx1, Sulf2, Hmga2, Casp3, Cd207, Rad23b, Gpa33, Smchd1, Inava, Il2, Btbd8, Macroh2a2, Hmox2, Cyp27a1, Pcgf3, Ada, Npat, Dll1, Cd44, Top3b, Kcnq1,
Arl6, Oxt, Dyrk2, Srpk3, Golgb1, Itga2b, Ccn2, Gnrhr, Slc39a5, Fads1, B9d1, Tbx6, Cacnb4, Zfp800, Sox10, Ffar3, Upf3b, Slc6a4, Nfkbid, Dchs1, Cyp8b1, Plau, Pibf1, Myh10, Dpp9,
Pot1a, Erlin1, Stx2, Dync2i1, Foxd1, Tgfb3, Nabp2, Flt4, B3gnt6, Cxcr4, Pdyn, Mcm4, Ptgs1, Slc17a8, Epb41l5, Fign, Uqcrh, 4933434E20Rik, Cxadr, Hspg2, Mogs, Col2a1, Mbd2, Insm1, Ptpn6,
Psmb11, Cplane1, Pabir2, Tlr4, Gt(ROSA)26Sor, Cckar, Pck2, Gpr35, Sar1b, Fndc4, Sting1, Mbtps1, Krt4, Dnaaf11, Il33, Sufu, Gpr15lg, Sgta, Gad1, Lyn, Atp4a, Gars1, Dync2h1, Keap1, Wasf2,
Chtop, Hycc1, Retnla, Amt, Ptov1, Trp73, Apaf1, Csrnp1, Slc34a2, Tgfb2, Clock, Rela, Sqstm1, Krt5, Mmp2, Tcf7l1, Esrp1, Slc39a9, Foxe1, Clec4a2, Gabpb2, Tlx2, Pglyrp4, Got2, Yipf6,
Abca1, Met, Gata5, Trim71, Ak4, Cys1, Ankrd48, Nek8, Bcr, Bcam, Dennd5b, Rxra, Iqgap1, Nfkbia, Guca2b, Ccl2, Fut2, Sim2, Ctrc, Nfic, Peli1, Tomm6, Clcnkb, Drd2, Ift27,
Mir497, Atf4, Polg, Il25, Zfhx4, Acot13, Creb3l2, Cdkn1c, Pierce1, Wiz, Kbtbd12, Fam20b, Ccr7, Vegfa, Ncf1, Cartpt, Ten1, Ift25, Pcsk6, Cask, Mir205, Pkhd1, Fbxw20, Ndst4, Pten,
Bmp4, Mpl, Madcam1, Vipr1, Efs, Mmp7, Cfap45, Jmjd6, Msx1, Fras1, Loxl3, Chd8, Lgals2, Pycard, Rasa1, Slc26a3, Dio2, Tnfaip8, Cdk20, Cilk1, Pex1, Rrm2b, Dpyd, Crk, B4galt1,
Gdf11, Fgfr1op2, Cramp1, Hoxd13, Lrp6, Mex3a, Klf5, Tcirg1, Qrich1, P2ry13, Hecw2, Bmal1, Slc18a2, Aqp12, Grk5, Dzip1l, Fhip2b, Fat4, Hes1, Prox2, Pgap1, Dnajc3, Col27a1, Sec16a, Bud13,
Cplane2, En2, Pla2g1b, Chrd, Traf6, Srrm1, Ptpn2, Il23r, Isl1, Socs2, Sst, Ahcyl1, Pyroxd1, Pax7, Grb2, Rpl38, Sox18, Cpe, Evc2, Cd79b, Mapk7, Nrip1, Rab25, Slc25a1, Foxa2,
Slc51a, Tnfrsf1a, Furin, Runx2, Trim58, Dnal1, Fads2, Alpl, Snrnp27, Rc3h1, Pnn, Cgn, Pan3, Tlr2, Hhat, Nos1, Hsd11b2, Il17f, Twsg1, Zfp950, Pou2af1, Kcnn4, Tiparp, Nprl3, Tslp,
Gfus, Ccnd1, Gfra2, E2f4, Slc19a3, Grhl3, Gpr39, Tm6sf2, Tbc1d32, Rcn3, Pigr, Hs3st3a1, Trpc1, Nfkb1, Pax3, AW112010, Klk5, Hnf1b, Ctsd, Efna5, Ptprk, Ldb3, Pitx1, Pts, Mbd6,
Ahr, Zic2, Arv1, Nosip, Ip6k2, Pzp, Ccr1, Axin2, Nrtn, 2010003K11Rik, Crebbp, Prkcz, Ripk1, Ica1, Cdx2, Lig4, Dagla, Runx1, Gata6os, Mmp14, Slit3, Il2ra, Fkbp4, Nubp2, Edn3,
Csgalnact1, Il17re, Phex, Kcnj2, Qprt, St6gal1, Impa1, Nkx2-1, Mmp15, Sec23b, Ceacam1, Smoc2, Ap2b1, Lgals3, Cebpe, Prkg2, Camk2g, Rplp1, Slc29a3, Ccp110, Atp6v0a1, Itgb8, Htr2a, Jam3, Nog,
Ctnnbip1, Muc4, Hic1, Pbx1, Raph1, Gpx7, F2, Runx1t1, Xaf1, Kcne1, Strada, Ticam1, Sfn, Cnr2, Ccr2, Slc9a8, Clps, Tspan32, Fgfr1, Trh, Wasf1, Skor2, Lat, Eppin, Ltbp4,
Slc9a2, Tmprss6, Ighg2c, Galnt3, Muc13, Ehf, Fgfr2, Mogat2, Fut1, Dnm2, Asxl1, Sytl1, Pgc, Pitx2, Erbb3, Sostdc1, Tns3, Lpo, Hs3st3b1, Bcl6, Terc, Pax6, Il5, Esr2, Cckbr,
Irag1, Wdr35, Cav1, Cyp2a12, Bpnt2, Mycn, Foxf2, Fhit, Acan, Il22, Robo1, Hnrnpa1, Ece1, Foxc1, Aff3, Sox5, Snx27, Slc5a1, Foxi3, Inhba, Spib, Slc4a4, Gm16685, Pkdcc, Slc22a4,
Cyp26a1, Gcnt4, Amelx, Insr, Sh3pxd2a, Igkc, Hsd17b3, Fgf20, Sos1, Ccr6, Ifit3, Car2, Bhlha15, Crb2, Araf, Rnase13, Pcsk1, Cc2d2a, Wdr19, Stk4, Mir155, Il18, Pgap2, Chrna3, Entpd8,
Mgat2, Luzp1, Aebp2, St6galnac1, Gsdmd, Thbs1, Fgfr3, Chd7, Sash3, Alkbh1, Abcb4, Fendrr, Myo1d, Pdx1, Ifng, Smad3, Fam227b, Akr1b8, Mad2l2, Oprm1, Dsg3, Dnmt3b, Fst, Oca2, Dnase1l2,
Man2a1, Prss3b, Bmp5, Ep300, Tlr9, Prkdc, Aldh1a3, Usp22, Hyal2, Abl1, Spred2, Ret, Smad1, Col7a1, Foxh1, Pglyrp1, Baz1a, Gli2, Pth1r, Mep1a, Ednra, Pdcd6ip, Tmem216, Cd209b, Col3a1,
Ptgs2, Cyba, Lima1, Icos, Dlg1, Ctsl, Il1rl2, Slc7a7, Vdr, Foxj1, Clspn, Ddx10, Tctn2, Sppl2a, Il10ra, Fas, Gcgr, Krt15, Mybphl, Fgf18, Bicc1, Kdelr2, Pthlh, Slc13a4, Ap2s1,
Stpg4, Prkcd, Eya1, Sh3bp2, Nfe2l2, Capn6, Lamc2, Mixl1, Ctla4, Crim1, Slc27a4, Mllt6, Slc12a2, Tgds, Cerk, Il7r, Sox2, Crb3, Greb1l, Rigi, Fut7, Zfp385a, Fut8, Ppard, Rfx6,
Neurod1, Adnp, Gcsam, Slc15a1, Foxf1, Tns2, Igf2bp1, Lrrc26, Slc10a2, E330023G01Rik, Oprk1, Nkx2-3, Wnt3a, Lhx8, Sox17, Irf6, Ift56, Kcnma1, Tfap2a, Dgat1, Enpp7, Otx1, Kif20b, Apoe, Vsig10l,
Slc32a1, Ccl28, Chrnb1, Gas8, Lypd8, Mir511, Nsd2, Eif2ak3, Adgrg7, Hoxc4, Slc23a1, Foxn1, Fcer2a, Adam17, Lta, Fbxw7, Pex5, Nucks1, Dmbt1, Psph, Celsr3, Wipf1, Ranbp17, Aqp3, Wrn,
Slc35d1, Fga, Gskip, Kcne2, Fbxl3, Gm14496, Mir29a, 1700093K21Rik, Pcnt, Il12rb2, Pfdn1, Ihh, Ttll3, Gabrb3, Pcsk5, Cir1, Smcr8, E2f1, Colgalt1, Pnliprp2, Krt16, Per2, Invs, Hand2, Rttn,
Lif, Ebi3, Nlrp3, Mgst2, Cbfb, Chuk, Kcne3, Hsd3b7, Misp, Dhrs3, Adamts6, Sirt6, Foxp3, Snai2, Gas2l2, Folr1, Phrf1, Nme2, Spry2, Cyth3, Il10, Plvap, Cisd2, Vax1, Tbx21,
Stac3, Rspo2, Epcam, Zfp148, Cdh17, Katnal2, Vsig1, Dnah5, Agtr2, Mark2, Hs2st1, Dhcr7, Cep135, Fgl2, Dynll1, Rdh10, Cel, Adgra2, Mllt10, Sclt1, Fzd5, Ppargc1a, Nfatc1, Rel, Slc4a2,
Slfn14, Col19a1, Tes, Fbxl5, Phc1, Rnf144a, Mir10b, Itga4, Ttc7, Gpc6, Mmp21, Dlx6, Nat8f5, Abcb1a, Shh, Nuak2, Slc22a1, Aqp5, Slc26a1, Slc6a19, Nhlh2, Nbea, Cmip, E2f3, Morc2a,
Nr0b2, Ripk4, Egfr, Lhcgr, Clcn3, Cpa1, Mrap2, Sox11, Slc44a4, Lrba, Ibsp, Pkd1l1, F2r, Cyp4f14, Gdnf, Il13, Nodal, Nfkb2, Ermp1, Six1, Smad5, Smtn, Pdpn, Itgb3, 6820408C15Rik,
Pot1b, Pglyrp3, Slc35a3, Enkur, Sumo1, Vangl2, Rasgrp4, Fermt1, Calcrl, Nlrp6, Aebp1, Gimap5, Gast, Efnb2, Cd63, Trappc10, Btk, Snx3, Gucy2c, Fzd4, Atp12a, Ptk6, Wfs1, Lipe, Pkd2,
Mir139, Aicda, Zfp36l2, Mgat4d, Pik3cd, Ano1, Cftr, Ift140, Il22ra2, Abcc4, Tmem8b, Vps4a, Btbd7, Foxo3, Pak1ip1, Nherf1, Arl4d, Ffar2, Spta1, Itgb4, Ldaf1, Slc49a4, Unk, Mvk, Trp53,
Kitl, Sema6c, Tbx2, Zg16, Slc34a3, Plxnd1, Rag1, Khdrbs2, Ppia, Fes, Pgbd5, Trp53bp2, Myh11, Dcn, Dnah11, Snx10, Ltb, Gulo, Ptprc, Dsg2, Slc43a2, Thg1l, Tmem132a, Slc9a4, Ednrb,
Slc8a1, Fdx2, Top2b, Serpini2, Pxn, Trex1, Fads6, Slc40a1, Clcnka, Il19, Tie1, Acvrl1, Ift172, Nkx3-2, Txnip, Dact1, Nlrp12, Bpi, Pdgfa, Tmem209, Il7, Foxn3, Prkar1a, Tnfrsf14, Krt14,
Bmp6, Mtus1, Aspscr1, Tedc2, Hnf1a, Kl, Tfcp2l1, Serpinf1, Meox2, Tff3, Nlrp9b, Dnai3, Men1, Snca, Was, Fen1, Odad2, Nfil3, Aire, Rufy3, Pglyrp2, Kif7, Ikzf1, Xpnpep1, Crkl,
Sgo1, Map3k8, Wdr41, Igsf3, Inpp5d, Uggt2, Pou2af2, Lrrc32, Inpp5e, Krt13, Carm1, Errfi1, Spdef, Il36g, Kcnj8, Gldc, Hoxa10, Aida, Lasp1, Tcof1, Eya4, Pip4k2c, Dph1, Enpp3, Myo6,
Npc1l1, Slc26a9, Sall3, Slc2a8, Ccr5, Btnl2, Il17a, Cdk13, Sox9, Kras, Plet1, Itgav, Sptbn1, Mmachc, Tgfb1, Myoz1, Cybb, Rnf186, Il17b, Irak3, Rere, Kif26a, Rab8a, Wbp11, Il4,
Tecr, Tmigd1, Papss2, Hhip, Cbfa2t2, Ptpn22, Atp7a, Map3k14, Angptl4, Smoc1, Ace2, Ptk2, Apoa4, Tdp2, Col11a1, Glce, Slc26a4, Mnt, Manba, Gfra1, Or1e1c, Zeb1, Ireb2, Tk1, Rnf43,
Ptch1, Rag2, Ppfibp2, Socs1, Nr6a1, Ccl3, Mn1, Twist1, Cxcl13, Tmcc2, Pygo2, Ryr1, Ovol2, Dhh, Vsig4, Zic3, T, Barx1, Tnrc18, Tg, Il4ra, Tbl1xr1, Wwtr1, Sytl2, Birc3,
Setd5, Haao, Npy6r, Slc9a1, Fam20c, Shroom3, Ltbr, Dock2, Gopc, Ptp4a2, Dlx1, Ush1c, Loxl1, Wdr11, Glp2r, Foxl1, Tet1, Trp53inp1, Tshz1, Ntsr1, Tbx10, Ctss, Tnfrsf13b, Cyp51, Sec24d,
Clec1b, Msh2, Pnlip, Foxq1, Cdh1, Kit, Tnfaip3, Sall4, Zfp568, Crbn, Il6, Fam3d, Prdm16, Entpd7, Slc9a3, Entpd2, Cacna1s, Rgl1, Ubac2, Pdgfc, Cfc1, Hprt1, Slc4a9, Tll1, Bmp7,
Heph, Jak3, Ighm, Scnn1b, Pip, Coro1c, Mertk, Col4a4, Hgfac, Or1e32, Clmp, Prox1, Rbm22, Chrm3, Rab34, Hoxd12, 1700034E13Rik, Edn1, Cntn1, Stk11, Zfp398, Rogdi, Ap1m2, Kcnj13, Slc26a7,
Sav1, Ccdc39, Gucy1b1, Pax9, Wnt5a, Gab1, Rapgef2, Ubn2, Rnase4, Hgs, Cyp7a1, Pgm3, Sinhcaf, Gper1, Mmut, Tpsg1, Tfrc, Cpne7, Jag2, Krt6a, Itgb7, Nos2, Vcl, Actn4, Lama5,
Klf4, Myc, Tbx3, Trim50, Fgf10, Muc2, Reg3g, Reln, Agpat2, Ocln, Rax, Gsk3b, B9d2, Atl1, Tnf, Cnnm4, Zranb1, Cdhr5, Kiss1r, Neurog3, Percc1, Sigirr, Icam1, Dync1li1, Fnip1,
Rbp2, Ncoa6, Bdnf, Fgf9, Ctsb, Slc15a4, Bscl2, Cgnl1, Wnt10b, Krt8, Atp4b, Daw1, Tcf7l2, Akp3, Foxp4, Habp4, Specc1l, Ncoa3, Myd88, Vamp4, Muc5ac, Trim31, Gbp2b, Slc36a1, Gjb3,
Inha, Pigv, Smad2, Mlxipl, Tnfsf11, Dsp, Trpv5, Abhd11, Wdpcp, Gcnt3, Il23a, Il17rb, P2ry14, Cox20, Foxc2, Hesx1, Id2, Gkn2, Trim21, Tfr2, Rhbdf1, Tert, Pomgnt1, Zmynd11, Arhgap17,
Nos3, Nedd4l, Tmpo, Clic5, Slc5a2, Mks1, Rgs1, Ldb1, Mcoln1, Adamts3, Pds5b, Il2rg, Gnai2, Stard10, Slc38a4, Hoxc13, P2ry4, Itch, Nod2, Lmna, Pepd, Chst11, Osr2, Tnfaip8l1, Col1a1,
Cep97, Ppfibp1, Chsy1, Sc5d, Tbx1, Nfib, Camsap3, Ift122, Plagl2, Lep, Car6, Muc19, Rab39b, Tlr7, Ctnnb1, Hr, Fpr3, Myo5b, Npy, Fbxo11, Hlx, Gatm, Nr1h4, Shfl, Pkd1,
Arb2a, Dlx5, Flna, Shox2, Plg, Hoxa13, Smad7, Muc1, Wrnip1, Espn, Map1lc3b, Nckap1, Polb, Leat1, Psap, Arid5b, Nf1, Gata4, Bnc2, Sgk3, Actg2, Scmh1, Ybx3, Trps1, Sox4,
Tuba1a, Tnfrsf11a, Cd36, Dnajc27, Edar, Nsun2, Krt36, Fasl, Dnaaf4, Slc30a7, Slc5a8, Slc33a1, Dhrs7b, Rnf135, Slc26a2, Efnb1, Slc19a1, Nkx6-3, Cuedc2, Atp5if1, Ift88, Bcl2, Dmd, Cbx2, Sgpl1,
Pls1, A4gnt, Memo1, Tff1, Arhgap29, C3, Slc10a1, Tnip1, Spink1, Prtg, Thra, Anp32b, Cyrib, Sdccag8, Tbx22, Frem1, Ccnt1, Col4a2, Kynu, Sp8, Lgals9, H13, Smad4, Bmerb1, Gata3,
Cldn15, Pitpna, Cited2, Il9, Cyp2c70, Ubr1, Acvr2a, Ezr, C1qtnf1, Atp8a2, Dnaaf2, Ski, Gnrh1, Nup35, Wnt9b, Wdfy3, Rnase6, Dst, Gnptab, Soat2, Mbd4, Nedd4, Tac2, Gas1, Gsc,
Prickle1, Rbpms, Lmod1, Mcm2, Sestd1, Ct55, Tktl1, Cxcr5, Lama3, Ckap5

Gene set: MP_DIGESTIVE_ALIMENTARY_PHENOTYPE
the observable morphological and physiological characteristics of the mammalian system dedicated to the mechanical, chemical, and enzymatic processing of food that are manifested through development and lifespan
Exact source: MP:0005381
